heart valve disease
Homo sapiens, Alliance of Genome Resources disease annotations

A heart disease involving one or more of the four valves of the heart (the aortic and mitral valves on the left and the pulmonary and tricuspid valves on the right).

Identifier: DOID:4079
Synonyms: heart valve diseases; Valvular Heart Disease; Valvular Heart Diseases
Parent terms: is a heart disease
Child terms with annotated genes: tricuspid valve disease (2); rheumatic heart disease (24); pulmonary valve disease (34); mitral valve disease (15); aortic valve disease (192); Heart Valve Prolapse (11); Cardiac Valvular Dysplasia (3)
Evidence codes: IAGP association of genotype and phenotype; IEA electronic annotation; IEP expression pattern

Associated genes (9):
- COL1A2 (collagen type I alpha 2 chain): implicated, IAGP PMID:15077201; IAGP PMID:16816023
- TNF (tumor necrosis factor): implicated via orthology, IEA based on Tnf (Mmu)
- MMP9 (matrix metallopeptidase 9): marker, IEP PMID:24093773
- GALNT1 (polypeptide N-acetylgalactosaminyltransferase 1): implicated via orthology, IEA based on Galnt1 (Mmu)
- ACE (angiotensin I converting enzyme): implicated, IAGP PMID:12578328
- NODAL (nodal growth differentiation factor): implicated, IAGP PMID:19064609
- LRP5 (LDL receptor related protein 5): marker, IEP PMID:16631011
- HTR2B (5-hydroxytryptamine receptor 2B): implicated via orthology, IEA based on Htr2b (Rno)
- MMP2 (matrix metallopeptidase 2): marker, IEP PMID:24093773

Further genes annotated to more specific terms (252):
ACAD9, ACE2, ACTA2, ACTB, ACTC1, ACTG1, ADAMTS19, ADGRL4, ADM, ADRB1, AGT, AHR, ALPK3, ANKRD1, APOB, BAMBI, BAX, BAZ1B, BCL2, BECN1, BMP10, BMPR1A, BRAF, BUD23, CACNB2,
CALM3, CAPN2, CASP3, CASQ2, CAV1, CAV3, CCN2, CD209, CD36, CD40LG, CFC1B, CITED2, CLIP2, CMA1, COA5, COA6, COL1A1, COL3A1, CORIN, COX15, COX6B1, COX6B2, CS, CSRP3, CTF1,
CTSL, CYP1A1, CYP1B1, CYP2E1, CYP4F2, CYP4F8, DCHS1, DES, DLG4, DNAH5, DNAJC30, DNMT1, DOCK1, DSP, DZIP1, EDN1, EGFR, EGR1, EIF4H, ELAC2, ELN, ENO3, ENPP1, EPHX2, ERBB2,
ESR2, EXOC5, FADS2, FBN1, FGF8, FHL1, FHOD3, FKBP6, FLNA, FLNC, FLT4, FNIP1, FTO, FZD3, FZD9, GAPDH, GATA4, GATA5, GATA6, GJA1, GJA5, GSN, GTF2I, GTF2IRD1, GTPBP3,
HEY2, HIRA, HLA-B, HLA-DQA1, HLA-DQB1, HLA-DRB1, HMOX1, HRAS, HSPD1, ICAM1, IFT88, IGF1, IGF1R, IGFBP7, IGHE, IL10, IL6, INHBA, INVS, JAG1, JARID2, JPH2, KLHL24, KLHL41, KRAS,
LAMP2, LAT2, LEF1, LGALS3, LIMK1, LIMK2, LMNA, LOX, LZTR1, MAP1LC3A, MAP3K7, MBL2, MEIS2, MGP, MIR155, MIR210, MIR451A, MKS1, MMP1, MTHFD1, MTHFR, MTPN, MYBPC3, MYH1, MYH13,
MYH15, MYH2, MYH3, MYH4, MYH6, MYH7, MYH7B, MYH8, MYL10, MYL11, MYL2, MYL3, MYL5, MYL7, MYL9, MYO6, MYOZ2, NCF1, NDUFA7, NDUFS2, NEXN, NF1, NFATC1, NKX2-5, NMNAT2,
NOP2, NOS3, NOTCH1, NPPA, NPPB, NPPC, NRAS, NRP1, NSUN5, NSUN5P1, NSUN5P2, NTF3, OGT, ORAI1, ORAI2, ORAI3, PEPD, PHC1, PKD1, PLAU, PLD1, PLD2, PLN, POPDC1, PPP3CB,
PRKAG2, PTH, PTPN1, PTPN11, RAF1, RBPJ, RCC1L, RETN, RFC2, RFC5, ROBO4, SCO1, SCO2, SDHD, SELE, SH3PXD2B, SLC25A31, SLC25A4, SLC25A5, SLC25A6, SMAD6, SNAI1, SOCS1, SOS1, SP7,
SRC, STIM1, STIM2, TBX1, TBX20, TCAP, TIMP2, TNFRSF11B, TNNC1, TNNI3, TNNT2, TPM1, TRIM63, TRMT5, TSHR, TTN, TWIST1, UCN, VCAM1, VCL, VDR, VWF, WDR1, XIRP1, ZEB1,
ZEB2, ZFPM2
